mRNA 3'-UTR AU-rich region binding
Danio rerio, Gene Ontology annotations

Binding to a region containing frequent adenine and uridine bases within the 3' untranslated region of a mRNA molecule or in pre-mRNA intron. The ARE-binding element consensus is UUAUUUAUU. ARE-binding proteins control the stability and/or translation of mRNAs.

Identifier: GO:0035925
Synonyms: adenylate/uridylate-rich element binding; mRNA 3'-UTR adenylate/uridylate-rich element binding
Parent terms: is a mRNA 3'-UTR binding
Aspect: molecular function
Evidence codes: IBA biological aspect of ancestor; IDA direct assay; IEA electronic annotation; ISS sequence or structural similarity

Genes annotated directly (2):
- nudt21 (nudix hydrolase 21): enables, ISS; IBA
- khsrp (KH-type splicing regulatory protein): enables, IDA PMID:31227602

Genes annotated directly: enables, IBA (6):
elavl1b, elavl2, elavl3, exosc9, elavl1a, elavl4

Genes annotated directly: enables, ISS (4):
cpeb1b, fxr1, ilf3b, rbm24a

Genes annotated directly: enables, IBA; IEA (5):
sb:cb81, zfp36l1a, zfp36l2, zgc:114130, zgc:162730
